lymphoproliferative syndrome
Rattus norvegicus, Alliance of Genome Resources disease annotations

A primary immunodeficiency disease characterized by immune dysregulation typically after viral infection, usually associated with Epstein-Barr viral infection.

Identifier: DOID:0060704
Synonyms: combined immunodeficiency due to ITK deficiency; Duncan's syndrome; Duncan disease; EBVS; Epstein Barr Virus Induced Lymphoproliferative Disease In Males; Epstein Barr Virus Infection, Familial Fatal
Parent terms: is a primary immunodeficiency disease; is a lymphatic system disease; is a Immunoproliferative Disorders
Child terms with annotated genes: lymphoma (325); X-linked lymphoproliferative syndrome 1 (1); X-linked lymphoproliferative syndrome 2 (1); lymphoproliferative syndrome 1 (1); lymphoproliferative syndrome 2 (1); lymphoplasmacytic lymphoma (7); X-linked immunodeficiency with magnesium defect, Epstein-Barr virus infection, and neoplasia (1); Castleman disease (1); sarcoidosis (87); agammaglobulinemia (42); plasmacytoma (3); autoimmune lymphoproliferative syndrome (6); infectious mononucleosis (10); Granuloma (8); Lymphangiomyoma (21); multiple myeloma (109)
Further genes annotated only to more specific terms: 452
Evidence codes: IDA direct assay; IEA electronic annotation; IEP expression pattern

Associated genes (14):
- Mif (macrophage migration inhibitory factor): marker, IEP PMID:11126199
- B2m (beta-2 microglobulin): marker via orthology, IEA based on B2M (Hsa)
- Kir3dl1 (killer cell immunoglobulin like receptor, three Ig domains and long cytoplasmic tail 1): implicated via orthology, IEA based on KIR3DS1 (Hsa)
- Klrk1 (killer cell lectin like receptor K1): marker via orthology, IEA based on KLRK1 (Hsa)
- Ncr1 (natural cytotoxicity triggering receptor 1): marker via orthology, IEA based on NCR1 (Hsa)
- Cma1 (chymase 1): marker, IEP PMID:15723097
- Tap2 (transporter 2, ATP binding cassette subfamily B member): implicated via orthology, IEA based on TAP2 (Hsa)
- Il4 (interleukin 4): implicated, IDA PMID:24372369
- Slc11a1 (solute carrier family 11 member 1): implicated via orthology, IEA based on SLC11A1 (Hsa)
- Prf1 (perforin 1): implicated via orthology, IEA based on PRF1 (Hsa)
- Il18 (interleukin 18): marker via orthology, IEA based on IL18 (Hsa)
- Fas (Fas cell surface death receptor): implicated via orthology, IEA based on FAS (Hsa)
- Cd70 (Cd70 molecule): implicated via orthology, IEA based on CD70 (Hsa)
- Stat3 (signal transducer and activator of transcription 3): implicated via orthology, IEA based on STAT3 (Hsa)
